PLAG1 (PLAG1 zinc finger)
Homo sapiens, ChEA3 tissue library, brain

Content: genes co-expressed with the factor in samples of this tissue

Co-expressed genes (300):
CTD-2144E22.11, CTB-47B8.4, RP11-1315F8.2, AC093787.1, MTHFD2P6, POLD3, KCNS3, RP11-344N17.12, TM9SF2, GLDC, XRCC2, CTD-2089O24.2, ZNF726, TAAR5, RP11-316M21.9, PNPT1P2, MRGPRX3, BUB1B-PAK6, HNRNPH1P1, LHFPL6, MDM4, NDUFAF7, GLYATL3, TAS2R15P, TBX21,
RP11-586K12.13, GPR27, RP11-85D18.1, SPTSSB, RP11-326A13.3, RP11-555H23.1, MTRES1, TACC3, RP4-682C21.2, MIMS2, PI4K2B, DRC11L, CASP2, RNASE10, LA16C-306E5.1, RFC5, RP3-422G23.4, ADNP, RP11-397E7.4, DCX, HACD3, UTP6, TEPSIN, AC012354.8, SGSH,
MFAP2, CREB3, CTC-512J12.7, SLC17A3, PPIAP3, SHLD2P1, DMAC2L, RP3-509I19.1, RP11-299A16.1, ZNF557, ZNF578, IZUMO1, CTC-559E9.6, RP11-365O16.1, RP11-454P7.3, AC060834.2, RP11-507K12.1, HILPDA, RP11-58A11.2, ZNF701, LAGE3P1, ST13P3, MUCL3, POLR1D, CNKSR3,
RNF111, ZNF407, COX7A2L, RP11-18B3.3, CD37, AMACR, ALDH16A1, SLC6A14, METTL16, ARIH1, SPIB, KRTCAP2, RP11-161H23.8, CLDN12, THRAP3, SH3GL1P2, CHD7, SLK, COQ5, PSAPL1, ZBTB8OSP2, IKZF4, PAICS, HNRNPA1P68, RHBDD1,
TMEM26, KRR1P1, THAP1, MTCO3P9, RP11-115A14.1, SMN2, LSM5, SELENOK, DCAF5, ZNF738, IP6K2, CDC14A, UBE2D3P2, TMPRSS11A, ZNF99, MAP3K1, MYH16, BRD3, CH17-64J14.4, PPM1N, NOSIP, NAA20, ULK4P2, IFT172, GPR18,
TNPO1P1, RP11-382B18.3, SMN1, RP3-425C14.6, FCF1P7, PRSS35, PAWR, PPP1CB, RP11-95J11.1, ZNF419, ARMH1, LSM10, SKP1P1, GTF2IP12, COA1, HSPE1, CRX, AURKA, BUB1B, OTX2, ZNF728, PP2D1, SLC2A6, TNNT1, USP17L6P,
PCCB, ACTBP8, RP11-123C21.2, CREB1, TEAD2, TMC3, RP11-2J18.1, NAAA, RPL7P52, AZI2, AC027612.6, MTHFD2P1, RP11-1084A12.1, RP11-353N4.5, CNOT6, CNTNAP3P5, AMDHD1, XRCC4, BNIP3P10, RP11-411B6.6, LRRC9, REL, FOXN2, PHF6, PEX5,
RRP15, DCST2, FGD1, EXOSC8, GNRH1, BMS1, FGD2, DALRD3, SAP18, POLE, AC131263.1, RP1-179P9.3, SEC61B, CNTD1, C16orf54, GPR141, GPR35, SYT6, MARVELD2, SULT1A1, SPACA3, TSPAN10, MEAK7, MSI1, HSF2,
BTG3, CASP8, TFAP2D, SIX3, POT1, COPRS, ST13, BRCC3, RP11-579O24.1, IRF2BP2, RDH8, ZNF843, COL4A4, KIF20B, SLC4A1, PDE4DIPP4, ST13P5, RP11-637O19.3, LLPH, NBEAP1, TRIM31, SLC22A20P, RP11-529H22.1, RIMKLBP2, ATP5PF,
LGSN, HMGN1P14, RNF168, LDHAP7, CTD-2192J16.17, EMP2, WDHD1, IBA57, OPN1SW, BOD1, RPL35AP31, RP11-38O23.4, TMCC1, NINL, SNW1, ZNF250, CD2AP, SPATA17, RTRAF, OTOG, GPR153, ZNF431, HDDC2, TIGIT, ARHGAP11A,
HNRNPDL, BTBD7P1, ZNF688, SHOX, ST13P19, PARD6B, NUP37, PPP4R2, RP11-212P7.1, RP4-687K1.2, EMX2, SLC9D1, ZKSCAN1, RP11-484L7.1, TMEM221, RPS15AP6, PDK1, GBP6, SEC24B, HK2, RBMY2FP, COG3, PRR11, ZNG1C, RPL29P11,
USPL1, FCAR, RAET1G, RP11-93O17.2, NAP1L1, APIP, IGF2BP2, CHST5, GINM1, RP5-994D16.11, PDS5A, SLC10A1, ORC6, MS4A2, RPL17P50, RPS12P5, VPS37B, RP11-354K4.1, RP11-665E10.3, ANGPT4, SKIL, CTD-2026D20.3, OTUD6A, NFE2L2, TRIM72
